BHMT2
Homo sapiens, miEAA, NPInter mature

microRNAs (18):
hsa-miR-1178-3p, hsa-miR-125a-3p, hsa-miR-1289, hsa-miR-15b-3p, hsa-miR-214-3p, hsa-miR-3198, hsa-miR-373-3p, hsa-miR-4284, hsa-miR-4294, hsa-miR-4309, hsa-miR-543, hsa-miR-551b-3p, hsa-miR-568, hsa-miR-616-3p, hsa-miR-888-3p, hsa-miR-9-3p, hsa-miR-924, hsa-miR-941
